Organism: Homo sapiens
Source: MSigDB 2026.2.Hs, GO biological process

Members (7):
- LRRC8A (leucine rich repeat containing 8 VRAC subunit A)
- LRRC8B (leucine rich repeat containing 8 VRAC subunit B)
- LRRC8C (leucine rich repeat containing 8 VRAC subunit C)
- LRRC8E (leucine rich repeat containing 8 VRAC subunit E)
- SHOC2 (SHOC2 leucine rich repeat scaffold protein)
- SLC19A1 (solute carrier family 19 member 1)
- SLC46A2 (solute carrier family 46 member 2)

Gene set: GOBP_CYCLIC_GMP_AMP_TRANSMEMBRANE_IMPORT_ACROSS_PLASMA_MEMBRANE
cyclic-GMP-AMP transmembrane import across plasma membrane
Exact source: GO:0140361
